Organism: Homo sapiens
Source: Harmonizome dataset GO Biological Process Annotations 2015
Set type: biological process

Genes (11):
DRD2, ETV1, FOXP2, GFI1, NRXN1, NRXN2, SHANK3, SLC1A3, SLITRK6, STRA6, STRBP

Set: mechanosensory behavior
Behavior that is dependent upon the sensation of a mechanical stimulus. (Gene Ontology, GO_0007638)
Link: http://amigo.geneontology.org/amigo/term/GO:0007638
